Gene set: PMC2958130__F5
Species: Homo sapiens
Database: Harmonizome dataset PFOCR Pathway Figure Associations 2023
Description: Intertwining Threshold Settings, Biological Data and Database Knowledge to Optimize the Selection of Differentially Expressed Genes from Microarray (Pathway Figure Optical Character Recognition, )
Study: PMC2958130
Link: https://pfocr.wikipathways.org/figures/PMC2958130__F5.html
Set type: pathway

Genes (8):
TLR4, TRAF6, MMP9, CD14, ICAM1, LY96, VCAM1, LBP
